GO term: molybdenum ion binding
Species: Xenopus tropicalis
Database: Gene Ontology annotations
Description: Binding to a molybdenum ion (Mo).
Identifier: GO:0030151
Synonyms: Mo ion binding; molybdenum binding
Parent terms: is a transition metal ion binding
Aspect: molecular function
Evidence codes: IBA biological aspect of ancestor; IEA electronic annotation

Genes annotated directly (5):
- suox (sulfite oxidase): enables, IEA
- mtarc1 (mitochondrial amidoxime reducing component 1): enables, IEA; IBA
- mtarc1l (mitochondrial amidoxime reducing component 1 like): enables, IEA
- LOC100488668: enables, IBA
- mocos (molybdenum cofactor sulfurase): enables, IEA
